Organism: Mus musculus
Source: MSigDB 2026.2.Mm, GO biological process

Members (18):
- B4gat1 (beta-1,4-glucuronyltransferase 1)
- Crppa (CDP-L-ribitol pyrophosphorylase A)
- Dpm1 (dolichyl-phosphate mannosyltransferase subunit 1, catalytic)
- Fkrp (fukutin related protein)
- Fktn (fukutin)
- Large1 (LARGE xylosyl- and glucuronyltransferase 1)
- Large2 (LARGE xylosyl- and glucuronyltransferase 2)
- Nus1 (NUS1 dehydrodolichyl diphosphate synthase subunit)
- Pomgnt1 (protein O-linked mannose beta 1,2-N-acetylglucosaminyltransferase)
- Pomgnt2 (protein O-linked mannose beta 1,4-N-acetylglucosaminyltransferase 2)
- Pomt1 (protein-O-mannosyltransferase 1)
- Pomt2 (protein-O-mannosyltransferase 2)
- Rxylt1 (ribitol xylosyltransferase 1)
- Tmem260 (transmembrane protein 260)
- Tmtc1 (transmembrane and tetratricopeptide repeat containing 1)
- Tmtc2 (transmembrane and tetratricopeptide repeat containing 2)
- Tmtc3 (transmembrane and tetratricopeptide repeat containing 3)
- Tmtc4 (transmembrane and tetratricopeptide repeat containing 4)

Gene list: GOBP_PROTEIN_O_LINKED_GLYCOSYLATION_VIA_MANNOSE
protein O-linked glycosylation via mannose
Exact source: GO:0035269
